extracellular matrix
Mus musculus, miEAA, miRPathDB GO Cellular component mature

microRNAs (3):
- mmu-miR-133b-3p
- mmu-miR-1949
- mmu-miR-27a-5p
